Pediococcus acidilactici: curated Gene Ontology annotations
Source: UniProt-GOA
Evidence codes: EXP inferred from experiment; IDA direct assay

D-lactate dehydrogenase (NAD+) activity (molecular function, GO:0008720)
- ldhD (D-lactate/D-glycerate dehydrogenase): enables, EXP PMID:7539419

L-lactate dehydrogenase (NAD+) activity (molecular function, GO:0004459)
- ldh (L-lactate dehydrogenase): enables, EXP PMID:7887607

hydroxypyruvate reductase (NADH) activity (molecular function, GO:0008465)
- ldhD: enables, EXP PMID:7539419

peptidoglycan N-acetylglucosaminidase activity (molecular function, GO:0061784)
- A0A0F6T2T1 (Bifunctional peptidoglycan hydrolase): enables, IDA PMID:25940238
